Ceratitis rosa: curated Gene Ontology annotations
Source: UniProt-GOA
Evidence codes: ISS sequence or structural similarity

alcohol dehydrogenase (NAD+) activity (molecular function, GO:0004022)
- ADH2 (Alcohol dehydrogenase 2): enables, ISS
